Gene list: H3K4me3 kidney mm9
Species: Mus musculus
Database: Enrichr library ENCODE Histone Modifications 2015
Set type: genes marked by a histone modification in a cell type, from ChIP-seq
Resource: http://genome.ucsc.edu/ENCODE/downloads.html

Genes (2000):
0610031O16Rik, 0610039K10Rik, 0610040F04Rik, 1110038B12Rik, 1110038F14Rik, 1500009L16Rik, 1700001G11Rik, 1700028I16Rik, 1700065D16Rik, 1700101I11Rik, 1700120C14Rik, 1810010H24Rik, 1810021B22Rik, 1810044D09Rik, 2310001K24Rik, 2310034G01Rik, 2410006H16Rik, 2610035D17Rik, 2610035F20Rik, 2610306M01Rik, 2610316D01Rik, 2610318N02Rik, 2810405F15Rik, 3110001I22RIK, 3830408C21Rik,
4831440E17Rik, 4921524J17Rik, 4921536K21Rik, 4930404I05Rik, 4930444P10Rik, 4930509E16Rik, 4930523C07Rik, 4930528A17Rik, 4930539J05Rik, 4930555B11Rik, 4931440J10Rik, 4933404O12Rik, 4933405D12Rik, 4933408J17Rik, 4933424G05Rik, 5730405O15Rik, 6430571L13Rik, 9030624G23Rik, 9230116N13Rik, 9330175M20Rik, 9430037G07Rik, 9430083A17Rik, 9530080O11Rik, A230070E04Rik, A330040F15Rik,
A330041J22Rik, A530088E08Rik, A730008H23Rik, A730017L22Rik, A830018L16Rik, A930001C03Rik, A930007I19Rik, A930011G23Rik, A930024E05Rik, AA388235, AA986860, Aar2, Aars1, Aatf, Aatk, Abca1, Abca8b, Abcb4, Abcb6, Abcc1, Abcc6, Abcc9, Abcd2, Abl1, Abt1,
Acd, Acot1, Acot4, Acss3, Actr1a, Actr1b, Actr3b, Acvr1, Acyp2, Adam22, Adamts17, Adamts2, Adamts5, Adamtsl1, Adap1, Adap2, Adcy4, Adcy7, Adcy8, Adgb, Adgrg2, Adgrv1, Adi1, Adra1b, Agbl4,
Agfg2, Ago1, Agpat2, Agxt2, Ahr, AI464131, AI467606, Aif1l, AK129341, Akap17b, Akap5, Akap8, Akap8l, Akr1c14, Akr1e1, Aldh16a1, Aldh1a2, Aldh1l1, Aldh5a1, Aldh6a1, Alg12, Alg14, Alkal2, Alkbh5, Alox12,
Alpk1, Mak, Amer1, Amt, Angptl1, Ankef1, Ankrd13d, Ankrd27, Ankrd45, Ankrd6, Antkmt, Antxr1, Antxr2, Ap1b1, Ap1m1, Ap1s1, Ap2s1, Ap5b1, Apela, Apmap, Apom, Aptx, Areg, Arf2, Arf3,
Arhgap11a, Arhgap29, Arhgap33, Arhgap35, Arhgdib, Arhgef16, Arhgef37, Arhgef38, Arhgef39, Arid3c, Arih1, Arl6, Arl6ip4, Armc10, Armc3, Armc6, Armcx4, Armh3, Armh4, Arpin, Arrb1, Art5, Ascc2, Asns, Asrgl1,
Aste1, Atad1, Atf6, Atf7, Atg4c, Atosa, Atosb, Atox1, Atp12a, Atp1b2, Atp2c1, Atp5mj, Atp6v1a, Atp8b5, Atxn1, AU040320, Avpr2, B230119M05Rik, B230208H11Rik, B3glct, B3gnt3, B4galnt3, B4galt7, Bag2, Barx2,
Batf, Batf2, Bbs12, Bbs7, BC005764, BC018507, BC021891, BC023829, BC027231, BC028528, BC029722, BC051628, BC053749, Bche, Bckdha, Bcl10, Bcl2l1, Bdkrb2, Bdp1, Bet1, Bicdl2, Bkgd, Blcap, Bloc1s1, Bloc1s5,
Bltp3a, Bmyc, Bola2, Bpgm, Brd9, Brinp2, Bscl2, Bsn, Bst2, Btk, Bub1, Bvht, C030037D09Rik, C1d, C1qtnf4, C2cd4c, C330013E15Rik, Ca8, Cabyr, Cacna1b, Cacna1g, Cacnb2, Cacnb3, Calcrl, Camk1,
Camk2n1, Camkmt, Cand2, Capn5, Capns1, Caprin2, Carf, Casp3, Casp4, Cast, Cav2, Cbarp, Cbfa2t3, Cbr3, Cbx5, Cc2d1a, Ccdc112, Ccdc122, Ccdc13, Ccdc138, Ccdc160, Ccdc177, Ccdc28b, Ccdc40, Ccdc51,
Ccdc66, Ccdc86, Ccdc88a, Ccnb2, Ccne2, Ccnh, Ccnyl1, Ccp110, Cd1d2, Cd46, Cdc16, Cdc20, Cdc37, Cdc6, Cdca7, Cdh22, Cdh3, Cdh6, Cdk18, Cdk5r2, Cdk5rap2, Cdkl1, Cdyl2, Cenpk, Cenpm,
Cenpt, Cenpw, Cep162, Cep164, Cep41, Cep63, Cep72, Cerk, Cerkl, Cerox1, Cers1, Cetn3, Cfap206, Cfap20dc, Cfap263, Cfap299, Cfap300, Cfap36, Cfap43, Cfap44, Cfap45, Cfap65, Cfap74, Cfap91, Cfdp1,
Cftr, Cggbp1, Cgrrf1, Ch25h, Chchd3, Chlsn, Chmp4c, Chrdl1, Chrm2, Chrna4, Chst10, Chst3, Chsy1, Churc1, Cib2, Cidea, Cimip5, Cirbp, Clasrp, Clcn6, Cldn1, Cldn34c1, Clec2l, Clic1, Clip3,
Cmbl, Cmtm3, Cmtr2, Cnih3, Cnnm2, Cnot6l, Cnr1, Cnst, Cntn1, Colec12, Commd1, Commd10, Commd2, Commd4, Cops2, Cops3, Cops5, Coq7, Coro1a, Coro7, Cox11, Cox4i2, Coxfa4, Coxfa4l3, Cpap,
Cpeb3, Cped1, Cpne7, Cpox, Crat, Creb3l4, Crlf2, Crnde, Crtc1, Cryl1, Cs, Cse1l, Csnk2a2, Cstf2, Cstpp1, Ctc1, Ctf1, Cthrc1, Ctnna2, Ctu1, Cuedc2, Cul2, Cwf19l2, Cxcl1, Cxcl10,
Cxcl2, Cxcr4, Cyb561, Cyb561d1, Cyb5d2, Cyb5r3, Cyp20a1, Cyp26a1, Cyp2j11, Cyp46a1, Cyp4f13, Cyp4f16, Cyp51, Cysltr2, Cyyr1, D130017N08Rik, D130043K22Rik, D17H6S53E, D330050G23Rik, D430041D05Rik, D630003M21Rik, D630023F18Rik, Dag1, Dapk1, Daw1,
Dbndd2, Dcaf1, Dcbld2, Dcdc2a, Dchs1, Dclk2, Dcps, Dcun1d2, Ddb1, Ddit4, Ddr1, Ddx23, Ddx25, Ddx50, Ddx56, Ddx60, Dennd11, Dennd2a, Dennd4a, Deptor, Dera, Derl1, Dexi, Dgat2, Dglucy,
Dhdds, Dhfr, Dhodh, Dhrs11, Dhx30, Dhx33, Dhx38, Diaph3, Dio1, Dipk1b, Dkk1, Dlat, Dlx5, Dmap1, Dmrt3, Dnaaf3, Dnaaf4, Dnah1, Dnai3, Dnaja2, Dnajb4, Dnajc12, Dnajc16, Dnajc2, Dnajc6,
Dnmbp, Dock10, Dock2, Dock6, Dok6, Dph6, Dpp7, Dpyd, Dram1, Drc2, Drd1, Dsel, Dtd2, Dtx1, Dusp10, Dusp16, Dusp26, Dusp8, Dvl2, Dydc1, Dym, Dync1i1, Dyrk3, Dzip3, E130304I02Rik,
E530011L22Rik, Eaf2, Ebag9, Ech1, Eci3, Eda, Edc3, Edc4, Eed, Eef1akmt2, Eeig1, Efcab12, Efcc1, Efhb, Efhc2, Efhd1, Efna4, Efs, Egfl7, Egflam, Ehmt1, Eid2, Eif2b1, Eif3c, Eif3k,
Eif4e3, Eif4h, Elapor2, Elf4, Ell3, Eln, Elovl2, Elp6, Emc9, Endod1, Enkd1, Eno4, Entpd3, Entrep3, Epb41l4a, Epg5, Epha1, Epha5, Epha7, Ephb2, Ephb3, Eps15l1, Eps8l1, Eps8l2, Erap1,
Ercc3, Ercc5, Erfe, Ergic2, Eri3, Ern1, Esco1, Espl1, Espn, Esr1, Esyt3, Etfb, Ethe1, Etv1, Etv5, Evl, Exoc2, Exoc4, F3, Faap24, Fabp7, Fadd, Fam110d, Fam131b, Fam131c,
Fam161b, Fam168a, Fam171b, Fam228b, Fam241b, Fam3a, Fam3c, Fam43b, Fam89a, Fasn, Fastkd3, Fbf1, Fbn2, Fbxl15, Fbxl16, Fbxl21, Fbxl3, Fbxo25, Fbxo41, Fbxo43, Fbxw10, Fbxw9, Fcgr2b, Fcho1, Fchsd1,
Ffar4, Fga, Fhl1, Fibin, Filip1, Firre, Fkbp3, Fkbp7, Fkbpl, Flad1, Flcn, Flrt3, Flt3, Flywch2, Fmnl1, Fnbp1l, Fndc4, Fntb, Fosl1, Fosl2, Foxi3, Foxj2, Foxo4, Foxp2, Foxred2,
Fra10ac1, Frat1, Frem2, Frmd3, Frmd5, Frmd8, Frs2, Fsd1l, Fstl3, FUT10, Fut8, Fut9, Fxn, Fyn, Fzd2, Fzd9, Fzr1, G3bp1, G6pdx, Gabbr2, Gabpb2, Gabra2, Gabre, Galnt11, Galnt17,
Galnt6, Gas2, Gata3un, Gbf1, Gcc2, Gch1, Gchfr, Gcsh, Gdap2, Rgs16, Gdf1, Gdnf, Gem, Gemin6, Gemin7, Gemin8, Gfod2, Gfra1, Gfus, Ggnbp1, Ggps1, Ggt7, Ghdc, Gins1, Gins3,
Gjb1, Gjc2, Gk5, Glb1, Glg1, Glipr2, Glmn, Glp1r, Glt1d1, Gltp, Gm12522, Gm13031, Gm14325, Gm14379, Gm16386, Gm16675, Gm16845, Gm16861, Gm16894, Gm20257, Gm20556, Gm266, Gm2897, Gm3604, Gm5124,
Gm527, Gm6034, Gm6644, Gm6787, Gm6938, Gmds, Gmppb, Gnaz, Gne, Gng11, Gng8, Gnpda2, Gnptab, Gnptg, Golga1, Golim4, Golm1, Gorab, Gpatch2, Gpd1, Gphr, Gpr108, Gpr153, Gpr155, Gpr156,
Gpr162, Gpr176, Gpr3, Gpr37, Gpr68, Gprasp3, Gprin1, Gprin3, Gpsm2, Gpt2, Gpx7, Grb14, Grid1, Grin3a, Grip1, Grk3, Gsc, Gsdmd, Gsta4, Gstcd, Gstm2, Gsto2, Gstp1, Gstz1, Gtf2a1,
Gtf2b, Gtf2f1, Gtf2f2, Gucy1a2, Gusb, Gxylt2, H1f1, H1f3, H2-Ab1, H2-D1, H2-L, H2-M3, H2-Q4, H2-T11-ps, H2-T23, H2ac10, H2ac12, H2ac13, H2ac21, H2ac22, H2ac4, H2ac6, H2bc11, H2bc14, H2bc15,
H2bc7, H2bc8, H2bc9, H3c11, H3c4, H3c6, H3c8, H4c1, H4c14, H4c2, H4c6, H4c8, H60b, Haao, Hadh, Hao2, Hapln4, Harbi1, Haus2, Haus3, Hcn3, Hdac8, Hddc3, Hdhd3, Heatr3,
Hebp2, Heca, Helq, Hexim2, Hey1, Hid1, Hint2, Hint3, Hip1, Hmcn1, Hoxa11os, Hoxd1, Hpgd, Hps1, Hps5, Hpse, Hs3st6, Hsbp1, Hsd17b11, Hsd17b7, Hsd3b7, Hspa12b, Hspg2, Htr4, Hus1,
Hyal2, Hyls1, Iba57, Ice2, Idh3a, Idh3g, Ifi44, Ifit1bl2, Ifit3b, Ifitm10, Ift56, Ift57, Ift81, Igsf1, Igsf10, Il1r1, Il22ra1, Il2rg, Il34, Il4i1b, Ilf2, Ing4, Ino80b, Ino80c, Inppl1,
Insl6, Insyn1, Ints1, Ip6k2, Ipo11, Ipo7, Iqcb1, Irak4, Irf4, Irf8, Isg15, Isg20, Isl2, Ism1, Itfg2, Itga2, Itga7, Itga9, Itgb4, Itm2a, Itpa, Itpk1, Jdp2, Jmjd1c, Jpt2,
Kank1, Kank4, Kansl2, Kat5, Katnal2, Kbtbd6, Kbtbd7, Kcng3, Kcnh1, Kcnj11, Kcnj8, Kcnq1, Kcnq5, Kcnt1, Kcnt2, Kctd11, Kdelr3, Khdrbs2, Kif11, Kif21b, Kif22, Kif5a, Kif6, Kifc1, Kis2,
Klf14, Klhl29, Klhl36, Klhl4, Kpnb1, Krcc1, Krt222, Ksr2, L3mbtl1, Lama1, Lama3, Lamc1, Lamc3, Lamtor2, Larp6, Ldaf1, Ldb2, Ldhd, Leng8, Lepr, Letm1, Lgalsl, Lgr5, LHFP, Lhfpl4,
Lhx6, Lims2, Lin7b, Lipg, Liph, Lipt2, Tbx1, Lix1l, Lman2l, Lmtk2, Lonp1, Loxl2, Lpar1, Lpar4, Lpcat1, Lpin2, Lpp, Lrat, Lratd1, Lrch2, Lrfn1, Lrfn3, Lrfn4, Lrig2, Lrp3,
Lrpap1, Lrrc14, Lrrc23, Lrrc27, Lrrc51, Lrrc57, Lrrc63, Lrrc66, Lrrc8c, Lrriq1, Lrrn3, Lrtm2, LTO1, Lurap1, Ly75, Lynx1, Lypla2, Lyrm2, Mad2l1, Mad2l2, Madd, Magee1, Mageh1, Magi2, Magoh,
Magohb, Mak16, Mall, Man2c1, Manea, Maneal, Mansc1, Mansc4, Maob, Map3k2, Map3k4, Map4k2, Map7d2, Map7d3, Mapk10, Mapk1ip1l, Mapre2, Mark1, Mast1, Matcap1, Matcap2, Matk, Mblac1, Mbnl3, Mc5r,
Mchr1, Mcm3, Mcm6, Mcmbp, Mcph1, Mctp2, Mcts1, Mcts2, Me3, Med16, Med17, Med25, Megf10, Megf11, Megf8, Megf9, Mei4, Meiob, Meis3, Mertk, Metrn, Mettl13, Mettl15, Mettl18, Mettl6,
Mfap1a, Mfap1b, Mfn2, Mfsd2b, Mfsd6, Mgarp, Mgmt, Mgst3, Mia2, Mid1, Mideas, Mier2, Minpp1, Mir137, Mir1901, Mir1932, Mir199a-2, Mir199b, Mir207, Mir212, Mir3091, Mir34b, Mir5100, Mir5133, Mir707,
Mir762, Mir9-1, Mir9-2, Mir99ahg, Mirlet7i, Mis18bp1, Mix23, Mixl1, Mks1, Mlh3, Mlph, Mmab, Mmadhc, Mmp11, Mme, Mmp15, Mmp28, Mob2, Mob3c, Mok, Mon1b, Morc4, Mospd3, Mphosph6, Mppe1,
Mpv17l2, Mpzl3, Mrap2, Mroh5, Mrpl16, Mrpl27, Mrpl32, Mrpl33, Mrpl48, Mrps17, Mrps5, Mrrf, Mrtfb, Msh2, Msl3l2, Msmo1, Msrb3, Mtfmt, Mtfp1, Mtfr2, Mtln, Mtmr4, Mtmr7, Mtmr9, Mtrf1,
Mturn, Mtus2, Mtx3, Muc20, Mvd, Mxi1, Myb, Mybl2, Mycbpap, Myl9, Myo16, Myo3a, Myo7b, Myrf, N4bp2l1, Naa16, Naaa, Naalad2, Naga, Naip2, Nans, Napa, Napg, Nat10, Nat8f4,
Natd1, Nav3, Naxe, Nbea, Nck1, Nckap5, Nckap5l, Ncoa5, Ncs1, Ndufa1, Ndufa10, Ndufa8, Ndufaf1, Ndufb6, Nebl, Nek5, Nek7, Nek8, Neurl1a, Nfatc2, Nfatc2ip, Nfe2, Ngef, Nhej1, Nhlrc1,
Nin, Nipal2, Nipsnap1, Nkain4, Nkapl, Nkd1, Nkiras2, Nkx6-2, Nme4, Nme6, Nmnat2, Nmral1, Nmt2, Nnmt, Noazfp, Noct, Nol10, Nol3, Nop10, Nostrin, Nox4, Nphp1, Npl, Npr2, Nptxr,
Npy2r, Nqo1, Nr1h3, Nr3c2, Nr4a1, Nrdc, Nrde2, Nrg2, Nrk, Nrros, Nrtn, Nsfl1c, Nsun3, Nt5c, Nt5c2, Nt5m, Ntaq1, Ntf5, Ntn4, Nudcd3, Nudt13, Nudt14, Nudt5, Nup62, Nup62cl,
Nusap1, Nynrin, Ogdhl, Ogfod3, Onecut1, Onecut3, Oplah, Orc6, Osgep, Osr1, Otud5, Otud7a, Ovol2, Oxgr1, P2rx2, P2ry1, P2ry14, P3h2, Pa2g4, Pabir2, Pacrgl, Pacsin1, Paip1, Paip2, Pak2,
Pak6, Paqr4, Parp1, Parp10, Parp11, Parp2, Pawr, Pbdc1, Pbk, Pbx4, Pcdhac2, Pcdhb1, Pcdhga5, Pcdhga7, Pcdhga8, Pcdhgb2, Pcdhgb4, Pcdhgb5, Pcdhgb6, Pcdhgb7, Pcdhgb8, Pcgf6, Pcmt1, Pcmtd2, Pdcl3,
Pde1b, Pde7b, Pde8b, Pdha1, Pdik1l, Pdk4, Pdzd11, Pdzd4, Peak1, Peg13, Pex11a, Pex14, Pex5l, Pex6, Pfkp, Pgap2, Ggt1, Pgpep1l, Phax, Pheta1, Pheta2, Phf1, Phf11b, Phf13, Phka2,
Phldb1, Phospho2, Phpt1, Pick1, Pigo, Pih1d1, Pik3ap1, Pik3r5, Pisd, Pkd1l3, Pla2g15, Pla2g7, Pla2r1, Plaat5, Plcb3, Plcd4, Plcl1, Pld6, Plek2, Plekha1, Plekha3, Plekhg6, Plekhh3, Plekhm1, Plekho2,
Plgrkt, Plin3, Plin5, Plpp7, Plscr3, Ccn3, Pnma8b, Pnrc2, Pofut4, Poglut2, Pola1, Pold3, Poldip2, Pole4, Rpa2, Polr1g, Polr2e, Polr2f, Polr3b, Polr3gl, Polr3h, Pon3, Pop5, Pop7, Pou3f4,
Ppfia2, Ppic, Ppm1e, Ppme1, Ppp1r16a, Ppp1r1b, Ppp1r2-ps3, Ppp1r3f, Ppp1r42, Ppp4r4, Prc1, Prcc, Prdm15, Prelid2, Prickle2, Prkcsh, Prkra, Prmt2ip, Procr, Prodh2, Prokr1, Prokr2, Prom2, Prorp, Prox1,
Prpf18, Prpf3, Prpf39, Prpf40a, Prpf40b, Prr13, Prr14, Prr16, Prr7, Prss12, Prtg, Prxl2a, Prxl2b, Psma5, Psmc5, Psmd12, Psmd4, Psmd6, Psme1, Psmg3, Ptdss1, Ptdss2, Pgf, Ptgfr, Ptgis, Ptgr3,
Ptgs2, Pthlh, Ptpn21, Ptpn4, Lars1, Ptprm, Ptprz1, Pts, Pus7, Pxmp2, Pxmp4, Pycr1, Pygb, Pyroxd1, Qpctl, Rab11fip4, Rab19, Rab1b, Rab20, Rab25, Rab29, Rab33a, Rab39b, Rab3b, Rab3d,
Rab3gap2, Rab3ip, Rab42, Rab4b, Rab5c, Rabggta, Rad23a, Rad51ap2, Radx, Raet1a, Ralgapa1, Ralgapa2, Ramp3, Rap2c, Rapgef4, Rasa2, Rasgef1a, Rasl10a, Rasl11b, Rassf6, Rassf9, Rbak, Rbbp6, Rbm12b1, Rbm15b,
Rbm17, Rbm20, Rbm3os, Rbm43, Rbm48, Rbsn, Rce1, Rdh11, Rdh12, Rela, Reno1, Reps2, Rev1, Rev3l, Rex1bd, Rexo4, Rfc3, Rfx2, Rgs17, Rgs22, Rhou, Rhpn1, Ribc2, Ric3, Rigi,
Rilpl2, Rimklb, Rint1, Riok3, Rnaseh2a, Rnf10, Rnf111, Rnf113a1, Rnf141, Rnf144a, Rnf144b, Rnf166, Rnf181, Rnf182, Rnf217, Rnf39, Rnf5, Rnh1, Rock2, Ror2, Rorb, Rp2, Rpe, Rps23rg1, Rps6ka5,
Rps6kb2, Rps6kc1, Rps6kl1, Rps9, Rragb, Rrp12, Rrp36, Rsad1, Rsl1, Rsph4a, Rsu1, Rtkn2, Rtl8a, Rubcnl, Runx1t1, Rwdd3, Rxylt1, Saal1, Sack1d, Samd10, Samd12, Samd14, Sbno1, Sbspon, Scamp5,
Scand1, Scara5, Scml2, Scn7a, Scnn1g, Sco2, Scoc, Scrn2, Sct, Sdr39u1, Sec11a, Sec14l5, Sec24b, Sec61g, Selenbp1, Sema3e, Sema4d, Sema4g, Sema6a, Sema6d, Senp1, Sephs2, Sepsecs, Serf1, Serpinb6b,
Serpinb8, Sertad3, Sez6l, Wbp4, Sf3a3, Sf3b6, Sfrp4, Sgcd, Sgk1, Sgk2, Sgms1os1, Spp1, Sgpp2, Sgta, Sh2b2, Sh2b3, Sh3bgr, Sh3bgrl2, Sh3gl3, Sh3glb2, Sh3pxd2a, Shcbp1, Shcbp1l, Shisa2, Shisa5,
Shisa9, Shisal2b, Shoc2, Shpk, Shroom3, Sigirr, Sigmar1, Ska3, Skor1, Slbp, Slc10a2, Slc10a4-ps, Slc13a2, Slc16a6, Slc17a5, Slc17a9, Rfc1, Slc19a3, Slc1a1, Slc22a4, Slc25a17, Slc25a27, Slc25a46, Slc25a53, Slc29a1,
Slc29a3, Slc2a10, Slc2a8, Slc35b1, Slc35b2, Slc35f2, Nat2, Sat2, Slc41a2, Slc49a3, Slc51b, Slc52a2, Slc52a3, Slc6a18, Slc7a11, Slc7a4, Slc7a8, Slc9a3, Slc9d1, Slco1a6, Slfn8, Smarcad1, Smarcd1, Smim10l2a, Smim30,
Smim43, Smim7, Smkr1-ps, Smug1, Smyd3, Snap47, Snapc4, Snapin, Sned1, Snhg10, Snhg5, Snhg6, Snhg7, Snora78, Snord104, Snord55, Snord58b, Snrnp200, Snrnp70, Sntb2, Snx15, Snx17, Snx19, Snx32, Acat2,
Socs1, Sox21, Sp100, Spag1, Spag16, Spata17, Spata2l, Spata7, Spc24, Spef1, Spef1l, Spef2, Spink1, Spr, Spryd4, Sptlc1, Sptlc2, Spty2d1, Srd5a1, Srebf1, Srek1ip1, Srf, Srgap1, Srgap2, Srprb,
Srxn1, Ssh1, Ssh2, Ssh3, Sspn, Ssr2, Ssr3, St3gal6, St6galnac3, St7, St8sia6, Stap2, Stard4, Stc2, Stk26, Stk33, Stk35os1, Stk39, Stk4, Stn1, Stoml2, Stox1, Stt3a, Stt3b, Stub1,
Stx1b, Stxbp1, Sucnr1, Sugp2, Sult1a1, Sumo3, Sun2, Surf1, Surf2, Surf6, Sv2a, Syce2, Syn1, Syndig1l, Synj1, Synm, Synpo2, Syt2, Sytl1, Sytl4, Tacc2, Taf11, Taf13, Taf1b, Taf4,
Tagln3, Tap1, Tbc1d13, Tbc1d2b, Tbce, Tbl1x, Tbl2, Tcaf2, Tcea3, Tceal5, Tceal9, Tcp1, Tcta, Tctn3, Tead4, Tefm, Tenm4, Polk, Tert, Tex26, Tfb1m, Tfpi2, Tfpt, Tgfbi, Tgfbrap1,
Tgm2, Thbs2, Thbs4, Themis2, Thoc6, Thumpd1, Tial1, Tiam2, Ticam1, Tifa, Tigar, Tigd3, Timm17b, Timm22, Timm29, Timm9, Tlr2, Tlr4, Tma16, Tmbim4, Tmc4, Tmc7, Tmed1, Tmed4, Tmem116,
Tmem117, Tmem119, Tmem120a, Tmem121b, Tmem129, Tmem145, Tmem14a, Tmem151a, Tmem158, Tmem170b, Tmem177, Tmem184c, Tmem204, Tmem213, Tmem221, Tmem25, Tmem26, Tmem260, Tmem37, Tmem43, Tmem45b, Tmem50b, Tmem52, Tmem62, Tmem74,
Tmem86a, Tmt1a, Tmub1, Tnfaip6, Tnfrsf23, Tnfsf9, Tnrc6b, Toe1, Tollip, Tomm34, Tomm6, Top2a, Top2b, Tor1b, Tpcn1, Tpd52l2, Tpk1, Tpm2, Tpr, Trappc3, Trdmt1, Trex1, Trf, Trib3, Trim11,
Trim28, Trim36, Trim9, Trmo, Trmt10a, Trmt10b, Trmt2b, Trp53bp1, Tsn, Tspan14, Tspan2, Tspan31, Ttc1, Ttc21b, Ttc22, Ttc34, Ttf2, Ttll3, Ttll7, Tuba1a, Tuba8, Tubb2a, Txndc12, Txndc9, Tyro3,
Uba2, Uba6, Ube2u, Ube3d, Ubiad1, Uchl1, Uckl1, Ufsp1, Ufsp2, Uggt2, Ugt2b34, Ugt3a1, Ugt3a2, Umps, Unc5d, Upb1, Uqcc1, Usp10, Usp28, Usp3, Usp31, Usp40, Usp53, Ust, Utp15,
Uxs1, Vac14, Vangl2, Vasp, Vat1, Vax2, Vcpip1, Vcpkmt, Vezt, Vkorc1, Vma22, Vps13a, Vps25, Vps37c, Vps51, Vps54, Vrk3, Vta1, Vti1a, Vwa1, Wac, Wdr31, Wdr46, Wdr48, Wdr70,
Wdr91, Wdtc1, Wnk2, Wnt11, Wnt5a, Wnt9a, Xk, Xpa, Xpo1, Xpo5, Xrn2, Ybx2, Yju2, Ypel1, Ythdc1, Ythdc2, Ywhaq, Zbed3, Zbp1, Zbtb14, Zbtb21, Zbtb43, Zbtb45, Zbtb46, Zc3h12c,
Zc3h3, Zc3hav1l, Zcchc24, Zcrb1, Zdhhc1, Zdhhc12, Zfand4, Zfp1008, Zfp108, Zfp109, Zfp110, Zfp13, Zfp133-ps, Zfp146, Zfp169, Zfp184, Zfp229, Zfp239, Zfp27, Zfp277, Zfp28, Zfp286, Zfp318, Zfp322a, Zfp334,
Zfp354a, Zfp354c, Zfp385a, Zfp385b, Zfp389, Zfp410, Zfp429, Zfp444, Zfp446, Zfp454, Zfp455, Zfp456, Zfp458, Zfp459, Zfp473, Zfp551, Zfp553, Zfp558, Zfp563, Zfp572, Zfp575, Zfp595, Zfp599, Zfp619, Zfp641,
Zfp65, Zfp658, Zfp661, Zfp677, Zfp712, Zfp729a, Zfp738, Zfp748, Zfp760, Zfp764l1, Zfp768, Zfp770, Zfp773, Zfp780b, Zfp786, Zfp799, Zfp804a, Zfp810, Zfp82, Zfp820, Zfp85, Zfp850, Zfp872, Zfp873, Zfp9,
Zfp933, Zfp935, Zfp938, Zfp939, Zfp940, Zfp941, Zfp954, Zfp963, Zfp964, Zfp974, Zfp983, Zfp994, Zfr2, Zfyve1, Zic3, Zim1, Zkscan16, Zkscan6, Zmynd15, Zng1, Zpbp, Zswim5, Zswim9, Zwint
